Organism: Homo sapiens
Source: miEAA, NPInter precursor

microRNAs (1):
- hsa-mir-320a

microRNA set: ZNF232
